ribonucleoside binding
Rattus norvegicus, Gene Ontology annotations

Binding to a ribonucleoside, a compound consisting of a purine or pyrimidine nitrogenous base linked to ribose.

Identifier: GO:0032549
Parent terms: is a nucleoside binding
Aspect: molecular function
Evidence codes: IEA electronic annotation

Genes annotated directly (3):
- Polr1b (RNA polymerase I subunit B): enables, IEA
- Polr2b (RNA polymerase II subunit B): enables, IEA
- Polr3b (RNA polymerase III subunit B): enables, IEA
